SMPD1
Homo sapiens, miEAA, miRTarBase mature

microRNAs (9):
hsa-miR-4309, hsa-miR-552-5p, hsa-miR-3691-3p, hsa-miR-302c-5p, hsa-miR-3184-3p, hsa-miR-1289, hsa-miR-3198, hsa-miR-516b-5p, hsa-miR-4294
